Structure: ABalppaaap
Species: Caenorhabditis elegans
Database: WormBase anatomy annotations
Description: embryonic cell
Identifier: WBbt:0006332
Parent terms: is a embryonic cell

Genes expressed here (3):
- egl-18 (Putative transcription factor egl-18): WBPaper00004833
- elt-6 (Transcription factor elt-6): WBPaper00004833
- hcp-3 (Histone H3-like centromeric protein hcp-3): uncertain, WBPaper00005281
